KCTD9P2 (Homo sapiens): relations recorded in curated interaction databases

KCTD9P2 interacts with EGFR (BioGRID) [PMID 20029029].